# EID2

Organism: Homo sapiens
Source: miEAA, miRTarBase mature

microRNAs (7):
hsa-miR-1914-5p, hsa-miR-200c-5p, hsa-miR-4446-5p, hsa-miR-550a-3p, hsa-miR-6760-3p, hsa-miR-6795-3p, hsa-miR-6826-3p
